# postsynaptic membrane assembly (GO:0097104)

Organism: Drosophila melanogaster
Source: FlyEnrichr library GO Biological Process GeneRIF Predicted zscore
Set type: genes predicted for the term from their co-expression with genes already linked to it

Genes (50):
Ada2a, AGO1, alpha-Spec, aPKC, bchs, beta-Spec, bun, CadN, Cip4, Cirl, ct, dally, DIP2, dlg1, Dys, EcR, Eip75B, Eph, Ephrin, Fak, InR, Khc-73, kug, Lar, Lrrk,
mew, Nf1, Nrg, Nrx-IV, pan, par-1, Pcf11, PlexA, PlexB, rg, rhea, robo1, sd, Sema1a, sli, spen, tara, TBPH, Ten-a, ths, Tnks, trio, unc-13, wnd, zip
